# substrate-specific channel activity (GO:0022838)

Organism: Caenorhabditis elegans
Source: WormEnrichr library Coexpression Predicted GO Molecular Function 2018
Set type: genes predicted for the term from their co-expression with genes already linked to it

Genes (93):
trk-1 dop-5 gar-2 ncx-4 pitp-1 klp-4 glr-5 abts-3 gsa-1 ZC190.4 sad-1 F21D12.3 saeg-1 tax-6 gpa-17 hif-1 shl-1 aat-5 B0198.3 unc-7 unc-14 egl-19 pde-1 slo-2 H10E21.5
aex-3 avr-14 sem-4 F10E7.9 pde-4 plc-1 twk-17 gpcp-1 camt-1 arrd-17 egl-15 fut-8 unc-82 clip-1 jnk-1 kcc-2 gbb-1 tag-180 tom-1 snt-4 kvs-5 pdfr-1 unc-103 tpa-1 atgp-1
unc-43 unc-96 unc-18 syd-1 unc-80 cka-2 unc-36 ptl-1 lgc-39 marc-5 ccb-1 soc-2 twk-43 unc-13 mdl-1 lev-1 gbb-2 mec-1 inx-1 gar-3 twk-8 mec-2 unc-9 kin-2 slo-1
seb-3 cdkl-1 unc-58 kin-29 exp-2 inx-5 dlk-1 cdk-14 cpna-5 shk-1 unc-104 unc-49 unc-10 exc-7 unc-2 cmk-1 kcnl-1 snt-1
